Organism: Homo sapiens
Source: DISEASES (Jensen lab), knowledge channel; confidence from 1 to 5

Genes annotated directly (1):
- CLN8 (CLN8 transmembrane ER and ERGIC protein): confidence 5, MedlinePlus

Term: neuronal ceroid lipofuscinosis 8
A neuronal ceroid lipofuscinosis that is characterized by a late infantile onset of symptoms (seizures or motor impairment followed by mental regression, myoclonus, speech impairment, loss of vision, and personality disorders) and a mixed combination of 'granular,' 'curvilinear,' and 'fingerprint' profile lipopigment patterns and has material basis in homozygous or compound heterozygous mutation in the CLN8 gene on chromosome 8p23.
Identifier: DOID:0110723
Synonyms: CLN8
Parent terms: is a autosomal recessive disease; is a neuronal ceroid lipofuscinosis
